Cell type: Memory B cell, Kidney
Species: Mus musculus
Database: CellMarker 2.0
Cell Ontology: CL:0000787
Papers: Representation and relative abundance of cell-type selective markers in whole-kidney RNA-Seq data. Kidney international 2019 (PMID 30826016)
Tissue: Kidney
Condition: normal

Marker genes (8):
- Cd38 (CD38 antigen): experiment (PMID 30826016)
- Cd80 (CD80 antigen): experiment (PMID 30826016)
- Cd84 (CD84 antigen): experiment (PMID 30826016)
- Cd86 (CD86 antigen): experiment (PMID 30826016)
- Nt5e (5' nucleotidase, ecto): experiment (PMID 30826016)
- Pax5 (paired box 5): experiment (PMID 30826016)
- Ptprc (protein tyrosine phosphatase receptor type C): experiment (PMID 30826016)
- Spib (Spi-B transcription factor (Spi-1/PU.1 related)): experiment (PMID 30826016)
